Organism: Homo sapiens
Source: Harmonizome dataset Klijn et al., Nat. Biotechnol., 2015 Cell Line Gene Expression Profiles
Set type: cell line
Association: gene-cell line associations by differential expression of gene across cell lines
Measurement: gene expression by RNA-seq

High expression (1154):
IFFO1, SHISA4, CHPF2, COPS7A, PSMG3-AS1, MIR671, LOC100506136, EMC7, TMEM234, C1orf216, MRNIP, ZNHIT1, LINC00987, P2RX6, PRNP, SMIM29, FAM229B, POFUT2, TCTA, B3GAT3, CADM4, ACOT7, ST3GAL4, IFI35, LOC653739,
CALU, BFSP1, YKT6, CYREN, TMEM140, TMEM106A, PLOD1, PLXNB3, BCL7B, PRH1-PRR4, PCDH12, SAMD9L, KCTD13, FOXD2-AS1, TBC1D10A, SLC66A1, FOXD2, SLC16A4, BTBD19, KCNN4, RFTN2, TULP3, LIF, B4GALT7, SMPD1,
MIR4647, TMEM208, SH3KBP1, TRAPPC14, LOC100133091, POMGNT1, CHPF, PRR4, DPH6-DT, SH3BGRL3, DNAJC30, KDELR2, COPZ2, AP5Z1, PCDHGA12, NDUFB2-AS1, RHOC, PPT2, PHLDA3, SRA1, STARD3NL, CA5B, NOTCH2NLA, MPZ, TYRO3,
HM13, PHF1, TSC22D4, POLR2J, SLC35B2, CDKN1A, CREBL2, LOC100128979, MICA, STOML1, MLF2, TMED9, PCDHGB5, PCDHGA11, PCDHGA2, PRR7-AS1, LTBR, FRMD8, PCDHGA4, NDUFB2, PIP4P2, PMM1, PCDHGB4, MOSMO, CYB561D2,
LOC100507547, FIS1, CHLSN, PCDHGA5, DHDDS, PCDHGA8, PCDHGA7, ATP6AP2, PCDHGB6, HPCAL1, PCDHGA3, DHX58, MIA-RAB4B, LOC100506459, TNFRSF1A, PCDHGB3, MIR4658, CDK5, FASTK, PCDHGA6, P3H1, PCDHGA1, PCDHGA9, POMZP3, PCDHGB1,
ZFAND2A, PCDHGC4, PLOD3, METRN, TGFA, HLA-DMA, DHRS3, LIMK1, PCDHGB2, LMF1, TP53TG1, PCDHGC5, PCDHGA10, SEMA3B, GDF15, FRMD4A, ABHD16A, RER1, MAGED2, TBL2, SQSTM1, YIPF2, HTATSF1P2, PCDHGB7, TMED4,
FAH, SEC24A, IFITM10, CSPG4, C12orf57, KDELR3, GAL3ST4, ENDOD1, LRP12, MICALL2, MOB3C, CYB5R3, SHFL, SERPINE2, SYNM, AGPAT1, ZNF827, TMEM219, INE2, EXT2, B4GALNT3, CD151, NCDN, P4HA2, BRI3,
ARMCX3-AS1, GOLT1B, BICD1, PPP1R3F, RHBDD2, OAF, BATF2, MAGOHB, BORCS5, IFI6, NGFR, TMEM120A, CD276, VAMP3, STPG1, TRAF1, LINC00310, ATG101, BIN3, MUL1, MRPS6, ZNF384, C1orf122, PEX10, LSM10,
FKBP14, IMMP2L, TIGD6, USP5, AP1S1, IFFO2, WWC3, GNPTG, MTFR1L, GABARAPL1, ELOVL1, PPT2-EGFL8, CITED1, SPRYD3, ECM1, PPFIBP1, TIMP1, DYNLT3, GSTM2, TRPV4, AKAP3, PCDHGC3, TEKTIP1, TPST1, SSH1,
GMPPA, ANO10, COXFA4, LOXL4, GPR3, ARMCX3, FAM167B, COL16A1, TREX1, TPT1-AS1, PRDX4, SLC39A13, GOSR2, SND1, ACP5, CREB3, ZNF593, SIL1, CYB561D1, BTN3A3, SLC15A3, LOC100506472, SUMF2, GLB1L, RNF216,
USP18, MAPRE3, FAM114A1, RHEB, ANGPT2, YIPF3, NDE1, TNFRSF10B, HERC6, FAM174A, ZCCHC24, OAS2, C5orf15, LTBP3, EPS8, ARF4, ENTPD4, TMEM242, FADS3, PLEKHA4, PRH1, ARSK, ATOSB, TRPV2, MAGED1,
LPXN, PLK3, NECAP1, MICAL3, GORASP2, TRIM78P, ST3GAL3, UBE2L6, VAMP2, CPQ, GPN2, GPC1, COPRS, MCAM, NUP50-DT, TSPAN4, FBXL9P, ITFG2, GUK1, UQCC5, AP1S2, RMDN3, TMEM248, HELZ2, SP110,
NFATC2, STK17A, TMTC2, TAP1, ATP8B5P, HLA-E, TBXAS1, TAMALIN, SDF4, HR, SDSL, POPDC2, LOC100507346, ATP6V0B, TNS3, RAB4B, RCAN1, NEU1, GTF2H5, TRIM5, MRPL51, LDAF1, MYDGF, FAM3C, MSRA,
OSGIN1, ANKRD54, PELO, SMTN, AGK, LOC100133286, CBR1, COL11A2, ZSCAN16-AS1, LHFPL2, TAPBPL, HEXB, ATP13A2, RNF215, RPS27L, OST4, BST1, PGAP6, PLPP1, COL9A3, PLAT, SLC23A2, SEC61G, PLPPR2, TIAM2,
RARG, METTL22, GSTK1, FKBP1A, MLLT11, LIPA, ADAMTS4, TMEM185A, MIR1282, ANGPTL6, LOC728715, SLC5A2, PTCH1, ANKH, INMT-MINDY4, ATP6V0E1, CA5BP1, HUS1, CMTR1, TUBB2A, DCDC2B, MBNL2, ETV1, IKBKG, HIVEP3,
SDC3, FHIP2B, SELENOS, LOC100652925, SASH1, COPS6, TSPYL2, BET1, CERT1, ITGA1, TOM1L2, PDZD11, TECPR1, SPARC, LOC100129361, MRPL17, AKAP6, HMGXB3, ISG15, ITFG1, MAP1LC3B, RNASEK, DCP1B, RPS19BP1, GPR155,
JOSD2, STX12, SEC14L2, SEC31A, MPG, ZCCHC17, CLDND2, PPP1R12B, ZRSR2, MDGA1, KCTD5, ACSBG1, PYROXD2, CACNA1C, ATP6V1F, TPST2, COTL1, RAB5C, VPS41, SH2B3, LRRC28, SPOCD1, PPIB, A1BG, CBR3,
BSDC1, LEMD2, VAMP1, PRRC1, SLC2A1-DT, SUGCT, LUZP6, MTPN, ABCB8, BRF2, ZFPL1, SNX22, IL17RC, SAMD9, SELENON, AKIP1, BCAS3, LRRC23, LRWD1, PI4KB, OSTM1, MFSD12, SLC35A2, PMP22, CD81,
MRPL55, MX2, ADGRG4, APOBEC3C, ING4, ELMO2, ACVR1, TNFSF4, GALNT11, CYP4V2, PML, SRI, YRDC, SWI5, SNAI1, FAM86DP, ATOX1, KIAA0930, SKAP2, CYB5R1, BUD23, HLA-F, RTL8C, VKORC1, TRIOBP,
FKBP9, UBA7, KIF17, RASSF4, RHBDF1, NDEL1, ARPC1B, SPSB2, TMED3, LOC646214, GMPR, CALD1, XKR8, SLC37A3, TIGAR, LOC646471, NHSL1-AS1, DSTYK, FLJ42351, MYH11, SP100, PSMB2, LOC100507156, BTN2A1, GLRX2,
RARB, PRAF2, PKD2, SPARCL1, HMG20B, SLC30A5, COX7A1, HTR7P1, THBS2, SMARCD3, FAM120B, IFNGR2, HEXA, PPP1R11, FAM174C, RNASEL, MYLK4, CLN8, ATXN7L1, NUB1, SLC17A5, SLC12A8, MIR3605, APOLD1, NAA10,
ARMCX6, DACT3, DCTN6, TMEM131, TNFSF13B, S100A1, TCEAL9, RHBDD3, EMILIN1, CREB3L2, CD63, LOXL3, MGRN1, VAT1, HLA-B, ETFB, COL4A4, GPR19, CD27-AS1, ARMC9, DNAL4, S1PR2, PLA2G15, NRBP2, MATN1-AS1,
PDGFA, B4GALT6, CTSD, CBR3-AS1, SNRPB2, GSEC, CHMP7, HEMK1, ZSCAN25, PSMB8-AS1, ACHE, AGTRAP, FERMT3, ARSB, TMEM35B, RUSF1, STEEP1, SPRY4, SEC13, LY6E, STYXL1, ST7L, MINAR1, TFPT, KREMEN1,
SHC4, CCN2, MED8, PTPN12, DPY19L1, ULBP2, SERF2, LAMTOR4, CNP, HLA-C, COX17, SEC22B, DNAJC4, NOMO3, ZDHHC4, LINC00673, RAB24, CTSB, FCHSD1, TRIM22, DSTNP2, SNHG9, GAPDH, PLBD2, EGF,
SPRED1, EXOC2, LOC100507131, PIPOX, STK10, CD59, SEC61A1, HTR2B, TCAF2, MAGI2, B2M, RNF216P1, ZNF746, CNOT4, CD99, PSMB9, PSMB4, LOC100506257, DNAJB9, RPL13P5, CFAP20DC, CDK2AP1, DBNL, SAT2, SLC25A30,
BBS9, A1BG-AS1, GORASP1, STAT2, GCC1, IQSEC2, LARP6, CTSK, FCRLB, BTN2A2, BRSK1, ASTN2, IFIT3, GRIP2, UVSSA, BTN3A2, DESI1, APOL2, PPP2R5B, KIAA0319L, C11orf24, IFITM3, SNX3, TCTN3, LEPROTL1,
PARP12, PRKAR2B, RNASEK-C17orf49, IFT27, BMP1, CHST11, MR1, VPS13D, PLEKHO2, GABBR1, CCDC9B, LRRFIP2, KCNC4, TRIM21, TMEM115, PHC2, NDFIP1, GPNMB, KLHL21, UXS1, LRPAP1, ITM2B, CTSW, PSMD8, TP53I13,
AEBP1, KLHL29, HLA-DMB, ERLEC1, NFKBIE, FRMD5, FAM234A, TXNDC15, CD27, EIF2AK4, TRIM38, PLPP5, OAS1, TBC1D8B, SLC61A1, PXDC1, PEF1, DAG1, TMEM179B, AQP1, SLC12A4, ACOT8, PAQR8, FAM89B, TMEM214,
GPAT3, ABLIM3, ADPGK, METTL27, TMUB2, SPRY2, IPO13, MALSU1, PHTF1, SARAF, PNPLA3, IRF7, ABCB9, ZDHHC14, RRM2B, TNFSF12, GDF11, FKBP1A-SDCBP2, ABL2, MINDY4, PRRT1, CDC50A, ZNFX1, PEA15, CDIPT,
DLX2, PYGB, BEST1, CAPS, HLA-F-AS1, LOC644794, SRGAP2B, GALNT2, LOC642852, PPM1F, ITGAX, TCEAL3, NBDY, ST3GAL2, LOC100507507, DNASE1L1, IFIT1, ZFAND3, LGALS1, TMEM175, C22orf23, SIRT2, YWHAEP1, APOBEC3F, BACE2,
ATP2B4, TAF13, KDM5A, EGFL8, LRCH4, EOLA2, TOMM7, DHRSX, BORCS8, DDOST, MMP15, RNF11, ERAP1, MEA1, RCN3, CHST12, EIF2AK2, PARP10, ETFRF1, POM121C, NUDCD3, NDUFAF1, MLANA, NDUFAF3, DNAAF9,
CXorf38, MOSPD2, LRP1, F2R, PLAUR, CCDC146, ADCY6, LDLRAP1, SHISA5, STARD13, SFT2D1, TMEM60, TNS2, CFAP119, CDK18, FCMR, OSBPL3, TANGO2, GLA, SDCBP2-AS1, RCC1L, G6PC3, MCOLN1, SEM1, TKTL1,
SLC7A11, SLC13A4, BET1L, PSMB8, TMPRSS5, CTSA, MRPS18A, ATP6V0C, ATE1OSP, NICOL1, PSMC2, CAPN3, R3HCC1, LOC100630923, UBE3C, DLX1, FLYWCH1, KLHL7, CSRP1, LINC01278, MPV17, FOXJ2, POLR2L, PXYLP1, RECQL,
AMOT, IFT22, TMX4, LOXL2, NOMO1, ACBD3, PDXDC1, LSM1, CSF1, SCFD2, SLC20A1, ZNF706, NAGPA, SRPRA, PRKRIP1, DELE1, TM7SF3, LOC100286925, PHC1, SLC5A3, ATP6V1E1, CCDC159, VPS37A, BPGM, DNAJB2,
TSPO, TEX261, SERF2-C15ORF63, PAM, ANKS1A, CMAS, ST6GALNAC2, SLC7A11-AS1, MINDY1, RGL1, LMF2, CCDC71L, DERL2, TMEM167B, ATN1, DYRK4, ANKIB1, LAMTOR5, NTAN1, MIR658, RNF181, CLIC2, TRADD, RAPGEF5, PAFAH2,
NAGLU, SLC67A1-AS, SRXN1, SPRED3, CYP27A1, FBXL17, PINK1, POLR2J4, TMEM229B, STRAP, STAT1, TACC1, TEX264, OAS3, TCTN1, PPP1R15A, KIF13B, BCL2L13, SLC25A20, SAMHD1, BTN3A1, CIDECP1, DEF8, LRRC17, FXYD5,
AGFG2, DRP2, SLC30A7, HEXA-AS1, SRP14-DT, ITGB5, COL5A2, NIBAN1, SCYL1, NRGN, NPTXR, RTCA, SLC26A4, CCDC126, MAFF, POLR3D, LDLRAD2, KIAA1614, CCNQ, HLA-DOB, COL4A3, TK2, PHEX, PYROXD1, UFSP1,
ACP2, MCTS1, SBDS, PARVA, ZNF697, MATN1, CD82, UROD, SYPL1, HMGCL, PGAM2, DUSP14, STIM2, CHKB-DT, SP140L, IFIH1, SNORA59A, FBXO44, FMC1, RENBP, BCAP29, MOSPD3, CYTOR, LAP3, SLC38A12,
KCTD7, TNFRSF14, NRBP1, CCM2, ARNT2, GALNS, DDX60, TPRG1L, FBXO7, MFSD1, DYNC2I1, CTSO, STK40, CLIC4, ZFYVE27, FMN1, IGFBP2, TRIM54, HFE, ERI3, YAE1, VAMP5, NT5E, SH3PXD2A, PITPNM2,
RHBDF2, PKIG, GRINA, EMC1, SNPH, ZDHHC1, APOL6, ZNF862, LMAN2, LPP-AS2, LAMP2, GGCX, ARL8A, ASCC2, MTSS1, IRGQ, FAAP20, OVCA2, DLGAP4, RHOQ, CCDC74A, UQCRQ, ATF6B, STAG3L4, SLC30A4,
ATP6V1B2, ABHD12, WNK1, MLEC, ZC3H7A, CCDC77, SLC2A11, INPP5F, GPR137, PCDH1, SIDT2, SNX19, DDX60L, RASSF8, CKAP4, CLIC1, RPGR, CUTA, CASS4, ZNF106, INAFM2, NENF, MIR4701, NCK2, PIR,
DEGS1, NQO2, PMS2P4, ATP6V0A1, CD22, TNFRSF12A, FAM89A, PIR-FIGF, WHR1, M6PR, MFGE8, LYST, ARSA, ATP5MF, TNPO3, CLN5, SMAD5-AS1, ATP1A1, POLR2C, LOC100289098, WARS1, VMAC, POLR2J3, DGCR6L, UMAD1,
KANSL1-AS1, THEM4, LOH12CR2, HTRA2, WIPI1, SLC39A7, LOC646778, SECISBP2L, SPTBN5, ALG1, ARAP3, MMP19, TBC1D20, APMAP, LCTL, COL5A3, ZYX, ETHE1, TAF6, TMEM45A, CTU2, LMAN2L, LOC729603, SELENOH, SEC24D,
EIF4G3, SEPSECS-DT, ITPR1, FKBP11, KIRREL3, HYAL3, SAR1B, AKR1B1, AGAP3, SGSM3, ETV5, COX14, TOB2P1, DISP1, LRRC41, SLC12A9, SLC41A3, IER3, CCDC102B, PON2, PSMG3, RHCE, COX7A2, LRRN4CL, UXT-AS1,
ATOH8, MPRIP, TAPBP, PTPRN, PMM2, BAMBI, TRIM4, LOC286437, MAN2B2, CCND1, TVP23C, IRF9, EMC3, CALCOCO1, TSLIG3A, BACE1, PRADC1, LMOD1, CAPN5, LOC283887, CAMK2A, C7orf25, PCMT1, TIMM10B, C19orf53,
CYP1B1, ZNF655, LINC-PINT, OASL, HHIPL2, SMIM3, GNB2, AHRR, PMEPA1, NDUFA11, OPN1SW, IGSF3, PIGB, ERLIN2, RABAC1, AMPD2, SHC1, ACYP2, IFI27L2, PLEKHM2, PIGP, EMP1, CCDC28B, BUD31, P3H4,
CYP3A7, FLCN, SNX21, TACR2

Low expression (446):
ARL6IP4, TAF1B, ST20-AS1, PPP2R2D, POGK, CWF19L2, CPSF3, ZW10, TRMT5, UCK2, NKAPD1, AUH, ZNF670-ZNF695, KBTBD3, SFXN4, PRCC, ORC2, PNP, GEMIN2, DHRS4L1, ITGB1BP1, MIER1, HDGF, COA7, YWHAQ,
ADAM17, DLAT, SF3B1, MCMBP, CEP76, TADA1, AASDHPPT, RMI1, KIAA1958, MTF2, NDC1, SLIRP-OT1, MORN3, SET, SUV39H2, USP21, PTMA, DNAAF2, NPAT, BAG5, SERBP1, NUP107, HNRNPK, PTBP3, GSTCD,
SEH1L, ZNF644, DHRS4L2, RBM38, METTL2A, FBXL22, MIR3658, LOC100291105, USP1, ZBTB25, CCDC138, ST20, BTF3L4, SNORA66, PIH1D2, ANP32B, SNW1, WDR89, FBXO34, PTPN2, MIX23, PRRG2, DDX50, YY1AP1, ATXN3,
RPAP2, PRPF38A, CUL5, LRRC40, MRRF, SIRT1, MCM2, ELF2, HSPA14, CCAR1, ZNF670, GLMN, TTF1, TUBD1, SMC3, THOC1, SUPT16H, SOCS4, EFNA3, MTPAP, MIR1244-1, SNORD81, MED6, SNORD44, PPP4R3A,
YY1, RBM7, CCT3, PYGO2, ZBTB6, RPL5, BUB3, SCAI, NHERF1, ABRAXAS2, HNRNPF, ACAT1, NIPSNAP3B, DARS2, USP24, DNA2, ZBTB14, SNORD24, CNNM3-DT, SHLD2, ILF2, DDX10, NUF2, DEDD, RALGAPA1,
SNORD47, NACA4P, USP28, SNORD25, FANCM, TMEM123, SNORD77, PRIM1, AKAP5, TEX10, NGDN, ALG9, PRKCI, RBMX, SIK2, MSL2, POLE2, SMC2, USP6, CNOT2, TIAL1, CHD8, TFAM, LIN9, DCUN1D5,
LRR1, TGM1, WDR20, SRSF11, GTPBP8, RBM22, HNRNPU, LSM14A, ALDH1B1, PHOSPHO2-KLHL23, NOL11, EXOSC2, WDHD1, MYNN, VRK1, CKS1B, USP3, SMU1, TCEANC2, MIS18BP1, LCOR, DCLRE1C, MIS12, ZNF510, TMPO,
SNORD78, MTMR4, C9orf43, CACUL1, GTF3C5, FLJ21408, LYL1, RAD23B, C10orf95-AS1, HNRNPD, FBXW2, ARHGAP11A, ITGB3BP, SRSF1, GTF2E1, CCDC125, METTL4, MTX1, PRORP, FAM161A, SDHD, HNRNPA1P10, ZNF552, RUMY2, RPE,
GAS5, CLK2, LRRC75B, EAPP, MTHFD1, ZRANB1, SLIT1, COIL, SRSF3, CEP78, SAMD10, ISG20L2, PPP2R1B, HELLS, DLGAP5, HAUS4, ZNF639, PARG, SAFB, RCHY1, COP1, DEPDC4, ZDHHC6, ZNF48, MIR4707,
LRSAM1, SRSF7, HNRNPL, L2HGDH, PABPN1, FDXACB1, FBXO45, MPZL1, CHTOP, DCLRE1A, DUSP12, RAC3, RBM17, POLD3, DCAF6, TRIM59, CIART, EIF4A2, NSUN6, NRARP, ZBTB37, TIMELESS, CPSF2, SCYL3, METTL13,
PALB2, PARS2, ACTL6A, FXN, ZNF33A, SP3, DNAJC9, SPAST, KATNBL1P6, ZNF678, KLHL23, ZNF33B, ANAPC7, INIP, NOLC1, DGKE, FKBP3, CHAC2, ZRANB3, PMF1, APEX1, ZNF169, RPL12, RPP38, KLHDC4,
HNRNPDL, POU2F1, CTCF, MIR600, XPO1, KANSL1L, VDAC2, HSDL2-AS1, USP3-AS1, IPMK, ZNF180, ICE2, MCM10, VPS13A, CGRRF1, TDP1, FASTKD2, GART, CPSF6, AP5M1, ZBTB34, MGC16142, CDC7, PNN, U2SURP,
RNF168, LCT, PMF1-BGLAP, NCBP1, RBBP8, ORC1, PRPF40A, SMC4, CCT2, COMMD2, KLHL26, HNF1A, HNRNPA3, PATZ1, GPN3, METTL18, RBM39, XRCC5, CENPL, HNRNPC, EDRF1, RPS24, RALBP1, DCUN1D1, SNORD49B,
VCPKMT, SNX6, GOLGA2P5, PAPOLA, EIF2S1, C10orf95, MATR3, ZNF143, ZNG1B, MIR3615, FDPS, DDX18, TMEM200B, SPATA6L, C11orf71, KIF27, TOPBP1, HP11026, MNAT1, TRA2B, PRPF4, CREB1, BTBD7, CHUK, ZEB1-AS1,
SGF29, HAUS8, SFXN2, MIR555, NUP54, ZBTB5, RPS6KB1, ZBTB3, TSTD2, BCL7A, G2E3, SNORD50A, SRSF2, ATF1, RPS6, SNRPA, MIR573, KLHL28, MRPS2, PSEN1, RBMXL1, BCL2L2-PABPN1, SUPV3L1, ZBTB26, MRPS9,
PLK4, SNORA81, LTA4H, BRD3, SPATA7, EIF5, ZC3H14, NRDE2, ZNF519, CCNB1IP1, RMP64, ZNF443, TWNK, ARMC8, RSPO1, PRPF39, ADNP2, SNRPD1, CCDC6, SKOR1, CEP192, HNRNPH3, THAP12, CCT4, HAUS1,
WAPL, CACYBP, LRPPRC, RBM12, CWF19L1, LRRC37A6P, ZBTB1, C1RL-AS1, PLS1, KIF15, MBTD1, ZNF410, FIRRM, PDSS1, RAD9B, TSACC, DHRS4, IDNK, BCL2L11, RFC4, SNORD36C, DLGAP3, TFAP4, MCCD1, TBL1XR1,
MCM6, SEPSECS, RUVBL1, TOMM20L, AFG3L2, IKZF5, YTHDC1, NDC80, RAD21, OLA1, TPM3, HSBP1L1, ANP32A, SNORD28, MSH2, ECPAS, RPS3, FBXO46, ZNF518A, POLR1B, HASPIN

Set: SK-MEL-31
disease: malignant melanoma (Cell Line Ontology, CLO_0009046)
